Set: QL.p(WBbt:0007276)
Species: Caenorhabditis elegans
Database: WormEnrichr library Anatomic Associations WormBase 2018
Set type: genes associated with an anatomical structure

Genes (13):
lin-32, cor-1, mom-5, unc-40, egl-46, ani-1, ceh-20, pry-1, mig-2, toe-2, mab-5, pig-1, cam-1
